Relations of Homo sapiens UCN in MSigDB transcription factor motif sets, through Pathway Commons

UCN has its expression controlled by ATF1; ATF2; ATF3; CREB1; JUN.